# Aneurysmal bone cysts

Organism: Homo sapiens
Source: Enrichr library Rare Diseases AutoRIF Gene Lists
Set type: genes associated with a disease
Resource: https://amp.pharm.mssm.edu/geneshot/

Genes (100):
- TNFSF11 (TNF superfamily member 11)
- KY (kyphoscoliosis peptidase)
- GAN (gigaxonin)
- UBC (ubiquitin C)
- ADM (adrenomedullin)
- FAT1 (FAT atypical cadherin 1)
- C3 (complement C3)
- SSX2 (SSX family member 2)
- TGFB1 (transforming growth factor beta 1)
- ARF6 (ARF GTPase 6)
- NISCH (nischarin)
- MMUT (methylmalonyl-CoA mutase)
- AFM (afamin)
- RUNX2 (RUNX family transcription factor 2)
- MUC4 (mucin 4, cell surface associated)
- MT3 (metallothionein 3)
- CDC16 (cell division cycle 16)
- PTPN11 (protein tyrosine phosphatase non-receptor type 11)
- DCT (dopachrome tautomerase)
- EN2 (engrailed homeobox 2)
- VEGFA (vascular endothelial growth factor A)
- LBP (lipopolysaccharide binding protein)
- PTS (6-pyruvoyltetrahydropterin synthase)
- MARS1 (methionyl-tRNA synthetase 1)
- C5 (complement C5)
- VEGFC (vascular endothelial growth factor C)
- LUM (lumican)
- MAL (mal, T cell differentiation protein (MAL blood group))
- TP53 (tumor protein p53)
- CNBP (CCHC-type zinc finger nucleic acid binding protein)
- VIP (vasoactive intestinal peptide)
- SSX1 (SSX family member 1)
- C6 (complement C6)
- BAX (BCL2 associated X, apoptosis regulator)
- MSC (musculin)
- CKAP4 (cytoskeleton associated protein 4)
- FGF23 (fibroblast growth factor 23)
- PCNA (proliferating cell nuclear antigen)
- SPARC (secreted protein acidic and cysteine rich)
- UST (uronyl 2-sulfotransferase)
- BAD (BCL2 associated agonist of cell death)
- INA (internexin neuronal intermediate filament protein alpha)
- COIL (coilin)
- SRI (sorcin)
- ACAN (aggrecan)
- THRAP3 (thyroid hormone receptor associated protein 3)
- ARC (activity regulated cytoskeleton associated protein)
- MKI67 (marker of proliferation Ki-67)
- HP (haptoglobin)
- GAA (alpha glucosidase)
- TGFB2 (transforming growth factor beta 2)
- FRY (FRY microtubule binding protein)
- DMP1 (dentin matrix acidic phosphoprotein 1)
- ADAM12 (ADAM metallopeptidase domain 12)
- TP63 (tumor protein p63)
- TNFRSF11B (TNF receptor superfamily member 11b)
- TNFRSF11A (TNF receptor superfamily member 11a)
- NSF (N-ethylmaleimide sensitive factor, vesicle fusing ATPase)
- BCL2L1 (BCL2 like 1)
- SARAF (store-operated calcium entry associated regulatory factor)
- C7 (complement C7)
- GRB2 (growth factor receptor bound protein 2)
- RHO (rhodopsin)
- USP6 (ubiquitin specific peptidase 6)
- MTR (5-methyltetrahydrofolate-homocysteine methyltransferase)
- AGA (aspartylglucosaminidase)
- MITF (melanocyte inducing transcription factor)
- CAST (calpastatin)
- PELO (pelota mRNA surveillance and ribosome rescue factor)
- NOTO (notochord homeobox)
- MDM2 (MDM2 proto-oncogene)
- H3-3A (H3.3 histone A)
- CBS (cystathionine beta-synthase)
- GAL (galanin and GMAP prepropeptide)
- CDH11 (cadherin 11)
- FES (FES proto-oncogene, tyrosine kinase)
- CD68 (CD68 molecule)
- PAFAH1B1 (platelet activating factor acetylhydrolase 1b regulatory subunit 1)
- ABO (ABO, alpha 1-3-N-acetylgalactosaminyltransferase and alpha 1-3-galactosyltransferase)
- PAM (peptidylglycine alpha-amidating monooxygenase)
- COL1A1 (collagen type I alpha 1 chain)
- C2 (complement C2)
- TTPA (alpha tocopherol transfer protein)
- SOST (sclerostin)
- CD34 (CD34 molecule)
- UNG (uracil DNA glycosylase)
- STAT1 (signal transducer and activator of transcription 1)
- TGFB3 (transforming growth factor beta 3)
- ADAM8 (ADAM metallopeptidase domain 8)
- SS18 (SS18 subunit of BAF chromatin remodeling complex)
- OMD (osteomodulin)
- POR (cytochrome p450 oxidoreductase)
- CD14 (CD14 molecule)
- BAK1 (BCL2 antagonist/killer 1)
- H3-3B (H3.3 histone B)
- PIP (prolactin induced protein)
- TLE1 (TLE family member 1, transcriptional corepressor)
- POLE (DNA polymerase epsilon, catalytic subunit)
- MALL (mal, T cell differentiation protein like)
- RHOA (ras homolog family member A)
